Trichosurus caninus: curated Gene Ontology annotations
Source: UniProt-GOA
Evidence codes: ISS sequence or structural similarity

mitochondrial inner membrane (cellular component, GO:0005743)
- MT-CYB (Cytochrome b): located in, ISS
